Organism: Homo sapiens
Source: Human Reference Atlas ASCT+B tables
Organ: spinal cord
References: https://doi.org/10.1016/j.neuron.2023.01.007

Gene markers (3):
GABRB2, MAF, MAFA

Cell type: Dorsal Excitatory Neuron 4, spinal cord
Located in: lumbar spinal cord dorsal horn
